Organism: Homo sapiens
Source: miEAA, NPInter precursor

microRNAs (1):
hsa-mir-30c-1

microRNA set: CKAP4
